Organism: Homo sapiens
Source: CellMarker 2.0
Tissue: Intestine
Condition: Colorectal Cancer

Marker genes (2):
- TRDC (T cell receptor delta constant): experiment (PMID 33463049)
- TRGC: experiment (PMID 33463049)

Cell type: Gamma delta(γδ) T cell, Intestine, Colorectal Cancer
Cell Ontology: CL:0000798
Papers: Multiregion single-cell sequencing reveals the transcriptional landscape of the immune microenvironment of colorectal cancer. Clinical and translational medicine 2021 (PMID 33463049)
